# Kleine-Levin syndrome

Organism: Homo sapiens
Source: Rat Genome Database disease ontology annotations
Evidence codes: IAGP association of genotype and phenotype

A recurrent hypersomnia that is characterized by recurring periods of excessive amounts of sleep and altered behavior.

Genes annotated directly (4):
- MAP4 (microtubule associated protein 4): IAGP from ClinVar
- MTMR8 (myotubularin related protein 8): IAGP from ClinVar
- NAA10 (N-alpha-acetyltransferase 10, NatA catalytic subunit): IAGP from ClinVar
- PLXND1 (plexin D1): IAGP from ClinVar PMID:25741868

Identifier: DOID:0060165
Synonyms: familial hibernation (Kleine-Levin) syndrome; Familial Kleine Levin Syndrome; Kleine Levin Critchley Syndrome; Kleine Levin Hibernation Syndrome; Periodic Hypersomnia; periodic hypersomnias
Parent terms: is a syndrome; is a recurrent hypersomnia
